malaria
Homo sapiens, Enrichr library OMIM Expanded

Set type: genes associated with a disease
Resource: http://www.omim.org/downloads

Genes (90):
PTPRK, FUS, PTK2, POU2F1, ARNT, ACKR1, HNF4A, GYPC, TSHB, SLC4A1, APC, CDX2, PPP2CA, CRHR1, TSHR, LHB, GNAQ, DRD1, RELA, NOS2, PTPRU, PRKACA, SMAD1, RGS18, PTGIR,
FOS, CREB1, ICAM1, STAT3, THRA, GTF2B, PFBI, HNF1B, NFKB1, PIK3R1, CTNNB1, CAV3, HNF1A, PTPN13, ADRB2, EP300, CAV1, CEBPA, PLAG1, TFAP2A, TNF, CSNK2A1, GYPA, CCND1, MEN1,
CTBP1, IQGAP1, EGFR, AHR, VIPR1, AKAP13, DRD2, HSP90AA1, ADCY5, ADCY2, CR1, ADCY1, PPARA, ARHGEF4, CREBBP, TIRAP, GNAS, NCR3, AIP, IGF1R, NCOR2, GNAI2, KPNA2, OPRD1, CXCR2,
CGA, NHERF1, HDAC2, HMGA2, CDK1, NR2F1, ADORA2A, BUB1, LHCGR, FCGR2B, AXIN2, JAK2, GIPC1, JAK1, CSNK2A2
